Organism: Homo sapiens
Source: ChEA3 tissue library, muscle
Content: genes co-expressed with the factor in samples of this tissue

Co-expressed genes (300):
USP48, MACF1, SCN8A, DYNC1LI2, ENO1P2, CDC73, PLEKHG7, CDK12, PAPOLA, PALLD, EXOG, PBRM1, MAP1A, RP11-573M3.3, NCBP1, KIF2A, OSBPL3, RALGAPB, PRKX, MYO5A, ZFC3H1, ANKRD61, HEATR1, CCDC14, CDC42BPA,
DMTF1, RSL24D1P8, PHLPP2, STARD13, PFN1P2, NF1, PRUNE2, SEPTIN11, FAM120B, KIF5B, GIT2, PKP4, TRIM44, NIN, GEN1, YLPM1, MYSM1, DDX5, RNF32, GRAMD2B, RASA1, PNPLA3, PRR14L, PHTF1, ZSWIM6,
TRIM33, PARVA, CFAP44, DLG1, CCDC88A, SRPK2, ITGA6, NFAT5, DSTNP1, AQR, STYK1, KIAA1549, MOB1B, WWTR1, RBM26, FCHSD2, VDR, PRRC2C, STK38, CRYZP1, VAMP1, DDTP1, BCAS1, VN1R81P, GOLGB1,
LMO7, ZKSCAN8, PURB, WDFY3, AFF4, FKTN, PTPN11, ZC3H13, CLIC4, TAS2R10, MED1, PRKDC, DCAF17, TRIO, KCNH1, SLC35B4, FAM13B, WWC2, FAT1, C1QL4, ZC3H7A, AP3M1, ACAT2, SOCS4, IPO8,
PTK6, FOLR1, CHD3, ZNF655, MAMDC2, RTKN2, LRP8, BICD1, OCLM, KCNA10, PPM1E, SLC24A1, GSK3B, PPME1, AKAP11, MAP3K7, RP11-589M4.4, NPHP3, ELOCP19, PEA15, SPIN3, PCGF3, XKR6, QSER1, FAR1,
GPR135, CDH8, DST, ACACA, BMP2K, CLSTN2, TP53BP1, CPLANE1, AC063976.7, PLAC8L1, PCNX4, SUPT20H, NCBP3, CERS5, AGPS, BOD1L1, MTX3, GALNT7, ELOVL6, NR2C2, HHAT, ZFP69, EIF4G3, EIF4G2, RASGRF1,
MAP1B, BMPR2, KLHL42, TUBA1A, MRAS, DCUN1D4, CDCA4P1, STX2, TAS1R1, AMZ1, DHX57, PPHLN1, EP400P1, MYO1H, RUNX1, RP11-82O19.2, ZKSCAN1, TUBB6, UCK2, HIVEP1, PHACTR2P1, THOC2, CH507-42P11.2, KMT2A, OR13K1P,
ROCK1, GOLGA8B, TTLL7, RP11-677M14.6, CLDN18, PLCB4, IL6RP1, FADS3, TASOR2, NCR3LG1, SMC6, DDX18P1, CTD-2339M3.1, MYO1B, DRC2, DCTN5, CTC-493P15.2, AAK1, MYMK, SERTAD2, RP11-210N13.1, MTMR12, OGT, KIAA0753, SYTL2,
SETD2, SREK1, STXBP4, SHTN1, ZNF528, ADAT2, ADAMTS5, ABL2, ZNF621, ANKFY1, PTPRK, COPB2, SRGAP2, TOM1L1, SELENOI, CKAP2, PDZD8, KLF5, WDFY2, CERKL, SPTLC2, SEC31A, WDR27, ZNF326, FBXO22,
MOCOS, AP000647.3, MARCHF1, PDCD6IP, SCAF11, AC093616.4, ELAVL2, SSH1, CBX5, RP11-656G20.1, TTC14, NIPBL, MYOF, TENT4B, VASH2, CSNK1G1, WDR11, PLET1, MDM2, AMMECR1, RIPK1, ERC1, CCDC54, DDX17, MAK,
SRP68P3, AP1G1, RP11-386I14.3, RHOA, HSPA8P15, AHRR, TRAK2, PPP4R1L, IPO9, ZMAT3, EMB, FDPS, CEP78, ZEB2, CCDC6, TUFT1, FARP2, HEYL, KLF12, RELCH, NOTCH2NLA, MTCL2, STAM, RSPH1, RP11-311B14.1,
SPATS2L, TJP1, MYEF2, TAMALIN, JAM3, RP11-568G11.4, ACTR3, PLCXD2, FYN, TEAD1, VN1R83P, TCP11L1, POLH, ZC3H14, CSTF3, SPTAN1, CNOT1, SYNCRIP, EIF2AP4, DLG2, RP11-144O23.8, PIGM, RP11-287J9.1, VGLL3, RP3-449O17.1

Transcription factor: LHX4 (LIM homeobox 4)
